Organism: Homo sapiens
Source: TFLink, small-scale evidence

Targets (1):
- VEGFA (vascular endothelial growth factor A): chromatin immunoprecipitation assay, inferred by curator [GTRD, ReMap, TRRUST]; PMID 22761647, 29087512, 29126285, 27924024

Transcription factor: TEAD4 (TEA domain transcription factor 4)
